small GTPase mediated signal transduction (GO:0007264)
Saccharomyces cerevisiae, YeastEnrichr library GO Biological Process 2018

Set type: genes annotated to a Gene Ontology biological process

Genes (22):
SRO7, BMH2, CDC25, CDC24, TPK3, RDI1, CDC43, RSR1, RPI1, TPK1, BMH1, BEM4, RGD2, ROM2, RGA2, RHO2, CYR1, ROM1, ERI1, TPK2, RHO1, SRV2
